Organism: Drosophila melanogaster
Source: FlyBase gene groups

Members (4):
CG15914 CG6659 Dpm1 egh

Gene group: Unclassified mannosyltransferases (MANT-U)
Identifier: FBgg0001329
Parent terms: subgroup of Mannosyltransferases (MANT)
